Disease: Coronary artery atheroma
Species: Homo sapiens
Database: DisGeNET, all sources
UMLS: C0264683
Class: Disease or Syndrome

Score below 0.1, mostly text-mined (6):
- APOA1 (apolipoprotein A1)
- AGTR1 (angiotensin II receptor type 1)
- SERPINH1 (serpin family H member 1)
- IL6 (interleukin 6)
- SERPINE1 (serpin family E member 1)
- PCSK9 (proprotein convertase subtilisin/kexin type 9)
